# AsympNC

Organism: Homo sapiens
Source: Enrichr library Enrichr Users Contributed Lists 2020
Set type: gene lists contributed by users
Resource: https://maayanlab.cloud/Enrichr

Genes (199):
IL10RA, MPP1, GABARAPL3, TRAPPC8, CD69, IL4R, BCL2L13, CLIC4, ARMCX3, ZNF267, PABPC3, SAMSN1, APPBP2, TAGLN2, CD55, UBR4, HSPA8, LACTB, PLAUR, SLC43A2, ATAD1, SIPA1L1, SLFN5, SYNJ1, GBP1,
SLC12A6, PWWP2A, LYSMD2, ATP6V0A1, TUBB6, PABPC1, GABARAPL1, BTBD19, HELZ2, BACH1, LAMB1, RAB3GAP2, EMP1, PEA15, SLC25A19, CCNI, FNDC3A, RBKS, VIM, GLS, EEF1A1P5, GBP3, ACOT9, TGFBR1, TRPS1,
PITPNB, TICAM1, DMXL2, KYNU, CHIC2, ENG, PITPNA, DEK, TMEM63B, TOR1B, CDKN1A, EFR3A, DHX34, SERPINB9, EIF4G2, EI24, CRK, ANTXR2, TMBIM1, LPCAT1, CD14, CDIP1, LAPTM5, STK40, ZBTB17,
GSTO1, TMEM140, TGIF1, ARID5A, SERINC3, RAD21, IDS, GPBP1, IVNS1ABP, DENND5A, RNF145, SDCBP, EEF2, CHORDC1, IL18, SIK3, MSR1, FOXP1, SWAP70, FMNL3, ELF1, EPB41L3, CELF1, LPXN, EIF4E,
ZMYM4, MOB3C, SERPINB1, DUSP5, PDE4B, NUMB, PNP, SFPQ, RNF19B, LRRFIP2, PSEN1, SLC22A4, HAVCR2, TIMP1, SLC11A2, STK38L, MEF2A, ARL8B, PPP1CB, GNA13, EEF1A1, CXCL16, RIPK1, NABP1, ZSWIM6,
NEDD9, ETF1, ADAM8, RAPGEF1, UBE2E1, GK5, TREX1, SKIL, ROCK1, NDEL1, SPAG9, GSPT1, TMX4, PANK3, GBP5, ANKRD12, ADAM17, SEC22B, DHX38, VMP1, SLC9B2, GBP2, DVL3, SESTD1, ATP2B1,
TLR2, SORL1, TNKS2, PID1, RIN2, GPR132, CGGBP1, COL9A1, RAB5A, CREM, PPP1R10, QSOX1, SRC, ST3GAL1, QKI, CPVL, MAP3K2, MARCKS, NOTCH2, ANXA1, RASSF5, IFRD1, TNFSF13B, FNDC3B, NR4A3,
MLH1, ENTPD4, PIK3R5, RNF19A, BTG1, FNIP1, NAB1, ADPRH, TRAF3, SLC4A7, TRANK1, ARHGAP31, NBN, MYLIP, TMF1, STARD4, TUBE1, ZFYVE16, ARHGAP10, EIF3L, NFKB2, RUNX1, S100A10, EIF3J
